microRNA set: XIRP1
Species: Homo sapiens
Database: miEAA, miRTarBase mature

microRNAs (1):
hsa-miR-335-5p
